Cul3-RING ubiquitin ligase complex
Danio rerio, Gene Ontology annotations

A ubiquitin ligase complex in which a cullin from the Cul3 subfamily and a RING domain protein form the catalytic core; substrate specificity is conferred by a BTB-domain-containing protein.

Identifier: GO:0031463
Synonyms: BC3B complex; BCR3 complex; CDL3 complex; CRL3 complex; cullin-RING ligase 3
Parent terms: is a cullin-RING ubiquitin ligase complex
Aspect: cellular component
Evidence codes: IBA biological aspect of ancestor; IEA electronic annotation; ISS sequence or structural similarity

Genes annotated directly (4):
- klhl20 (kelch like family member 20): part of, IBA; IEA
- enc1 (ectodermal-neural cortex 1): part of, IBA; IEA
- klhl15 (kelch like family member 15): part of, IEA; IBA
- arih1 (ariadne ubiquitin-conjugating enzyme E2 binding protein homolog 1 (Drosophila)): colocalizes with, ISS

Genes annotated directly: part of, ISS; IBA (6):
klhl3, klhl12, klhl21, kbtbd8, klhl40a, klhl40b

Genes annotated directly: part of, IEA (4):
- klhl25 (kelch like family member 25)
- klhl22 (kelch like family member 22)
- klhl7 (kelch like family member 7)
- klhl13 (kelch like family member 13)

Genes annotated directly: part of, IBA (25):
- kctd17 (potassium channel tetramerization domain containing 17)
- cul3a (cullin 3a)
- klhl26 (kelch like family member 26)
- keap1a (kelch like ECH associated protein 1a)
- klhl17 (kelch like family member 17)
- si:ch211-256e16.3 (si:ch211-256e16.3)
- klhl41a (kelch like family member 41a)
- klhl35 (kelch-like family member 35)
- ivns1abpa (influenza virus NS1A binding protein a)
- ivns1abpb (influenza virus NS1A binding protein b)
- keap1b (kelch like ECH associated protein 1b)
- klhl6 (kelch like family member 6)
- klhl2 (kelch like family member 2)
- kctd13 (potassium channel tetramerization domain containing 13)
- klhl29 (kelch like family member 29)
- kbtbd12 (kelch repeat and BTB domain containing 12)
- klhl5 (kelch like family member 5)
- klhl41b (kelch like family member 41b)
- klhl10a (kelch like family member 10a)
- klhl24a (kelch like family member 24a)
- klhl38a (kelch like family member 38a)
- klhl38b (kelch like family member 38b)
- si:dkey-229b18.3 (si:dkey-229b18.3)
- klhl36 (kelch like family member 36)
- si:rp71-68n21.9 (si:rp71-68n21.9)

Genes annotated directly: part of, ISS (4):
- pef1 (penta-EF-hand domain containing 1)
- spop (speckle type BTB/POZ protein)
- spopla (speckle type BTB/POZ protein like a)
- spoplb (speckle type BTB/POZ protein like b)
